TG(22:0/20:2n6/18:3(9Z,12Z,15Z))
Homo sapiens, Harmonizome dataset HMDB Metabolites of Enzymes

Link: http://www.hmdb.ca/metabolites/HMDB46699
Set type: metabolite
Association: protein-metabolite associations by manual literature curation
Measurement: association by literature curation

Genes (34):
APOA1, APOA4, APOA5, APOB, APOC3, APOE, CD36, CEL, CES1, CETP, CPT1A, CPT1B, CPT2, DGAT1, DGAT2, LIPA, LIPC, LIPE, LIPF, LIPG, LPL, MGLL, MOGAT1, MOGAT2, MOGAT3,
MTTP, P4HB, PLB1, PNLIP, PNLIPRP1, PNLIPRP2, PNPLA3, PNPLA4, SLC27A1
